# Smith-Magenis syndrome

Organism: Homo sapiens
Source: Enrichr library Rare Diseases GeneRIF Gene Lists
Set type: genes associated with a disease
Resource: https://www.ncbi.nlm.nih.gov/gene/about-generif

Genes (33):
DEAF1, PPP1R13L, DNM1L, MYCN, PCK1, DEL17Q12, HDAC4, MIEF2, MIEF1, FKBP10, EHMT1, TP53, MBD5, C9orf72, FLCN, ERBB2, PITX3, ASPA, IQSEC2, NDN, TBX4, TBX2, RAI1, CLOCK, SLC26A4,
PMP22, TNFRSF13B, RARA, BDNF, KANSL1, MYC, MFAP4, OTOF
